lung ciliated cell differentiation (GO:0061141)
Mus musculus, miEAA, GO Annotations indirect mature

microRNAs (13):
- mmu-miR-324-3p
- mmu-miR-590-3p
- mmu-miR-344d-3p
- mmu-miR-344e-3p
- mmu-miR-205-5p
- mmu-miR-5101
- mmu-miR-30e-5p
- mmu-miR-1948-3p
- mmu-miR-410-3p
- mmu-miR-452-3p
- mmu-miR-136-5p
- mmu-miR-712-5p
- mmu-miR-223-3p
